Organism: Macaca mulatta
Source: Gene Ontology annotations
Aspect: cellular component
Evidence codes: IBA biological aspect of ancestor; IEA electronic annotation

Genes annotated directly (4):
- NCAPD2 (non-SMC condensin I complex subunit D2): is active in, IBA
- NCAPD3 (non-SMC condensin II complex subunit D3): located in, IEA | is active in, IBA
- SYCP2 (synaptonemal complex protein 2): is active in, IBA
- SYCP2L (synaptonemal complex protein 2 like): is active in, IBA | located in, IEA

Genes annotated directly: located in, IEA (13):
- SGO1 (shugoshin 1)
- CENPC (centromere protein C)
- KMT5C (lysine methyltransferase 5C)
- ATRX (ATRX chromatin remodeler)
- CEBPB (CCAAT enhancer binding protein beta)
- CENPB (centromere protein B)
- PLK1 (polo like kinase 1)
- CENPA (centromere protein A)
- SS18L1 (SS18L1 subunit of BAF chromatin remodeling complex)
- AURKB (aurora kinase B)
- CENPE (centromere protein E)
- NCAPG (non-SMC condensin I complex subunit G)
- REC8 (REC8 meiotic recombination protein)

Further genes annotated to more specific terms (146):
- CBX5 (chromobox 5)
- KIF18A (kinesin family member 18A)
- SEPTIN7 (septin 7)
- CENPW (centromere protein W)
- PSEN2 (presenilin 2)
- A0A5F8AM90
- MAD2L1 (mitotic arrest deficient 2 like 1)
- PPP1CC (protein phosphatase 1 catalytic subunit gamma)
- TEX14 (testis expressed 14, intercellular bridge forming factor)
- NUF2 (NUF2 component of NDC80 kinetochore complex)
- SMC1A (structural maintenance of chromosomes 1A)
- SKA3 (spindle and kinetochore associated complex subunit 3)
- TRAPPC12 (trafficking protein particle complex subunit 12)
- TM9SF1 (transmembrane 9 superfamily member 1)
- CLASP1 (cytoplasmic linker associated protein 1)
- APC (APC regulator of WNT signaling pathway)
- BIRC5 (baculoviral IAP repeat containing 5)
- CENPP (centromere protein P)
- CENPS (centromere protein S)
- PAFAH1B1 (platelet activating factor acetylhydrolase 1b regulatory subunit 1)
- TTK (TTK protein kinase)
- CSNK1A1L (casein kinase 1 alpha 1 like)
- PMF1 (polyamine modulated factor 1)
- DSN1 (DSN1 component of MIS12 kinetochore complex)
- CHMP2B (charged multivesicular body protein 2B)
- H3-3B (H3.3 histone B)
- AURKA (aurora kinase A)
- PHF6 (PHD finger protein 6)
- SGO2 (shugoshin 2)
- CDT1 (chromatin licensing and DNA replication factor 1)
- SKA2 (spindle and kinetochore associated complex subunit 2)
- DCTN2 (dynactin subunit 2)
- MAD1L1 (mitotic arrest deficient 1 like 1)
- CENPM (centromere protein M)
- CSNK1A1 (casein kinase 1 alpha 1)
- CHMP7 (charged multivesicular body protein 7)
- CENPF (centromere protein F)
- SOX7 (SRY-box transcription factor 7)
- AHCTF1 (AT-hook containing transcription factor 1)
- CENPH (centromere protein H)
- DYNLT3 (dynein light chain Tctex-type 3)
- PRP4K (pre-mRNA processing factor kinase PRP4K)
- DYNC1I1 (dynein cytoplasmic 1 intermediate chain 1)
- SEPTIN4 (septin 4)
- A0A1D5QK65
- CHMP1B (charged multivesicular body protein 1B)
- HJURP (Holliday junction recognition protein)
- NUP98 (nucleoporin 98 and 96 precursor)
- SPAG5 (sperm associated antigen 5)
- NUP107 (nucleoporin 107)
- PLK2 (polo like kinase 2)
- PHF2 (PHD finger protein 2)
- CHMP6 (charged multivesicular body protein 6)
- NUP133 (nucleoporin 133)
- GTF2B (general transcription factor IIB)
- BUB1B (BUB1 mitotic checkpoint serine/threonine kinase B)
- NDE1 (nudE neurodevelopment protein 1)
- RASSF2 (Ras association domain family member 2)
- SEH1L (SEH1 like nucleoporin)
- ACSL6 (acyl-CoA synthetase long chain family member 6)
- CENPT (centromere protein T)
- CENPQ (centromere protein Q)
- CHMP2A (charged multivesicular body protein 2A)
- KAT8 (lysine acetyltransferase 8)
- KIF2C (kinesin family member 2C)
- ANAPC16 (anaphase promoting complex subunit 16)
- LOC114669849
- MEAF6 (MYST/Esa1 associated factor 6)
- INCENP (inner centromere protein)
- NSL1 (NSL1 component of MIS12 kinetochore complex)
- CENPO (centromere protein O)
- CENPV (centromere protein V)
- A0A1D5QZV0
- CHMP4B (charged multivesicular body protein 4B)
- CENPU (centromere protein U)
- NDEL1 (nudE neurodevelopment protein 1 like 1)
- KAT5 (lysine acetyltransferase 5)
- FIRRM (FIGNL1 interacting regulator of recombination and mitosis)
- PLK3 (polo like kinase 3)
- CEP192 (centrosomal protein 192)
- TPR (translocated promoter region, nuclear basket protein)
- KNTC1 (kinetochore associated 1)
- ITGB3BP (integrin subunit beta 3 binding protein)
- CKAP5 (cytoskeleton associated protein 5)
- HNRNPU (heterogeneous nuclear ribonucleoprotein U)
- KNSTRN (kinetochore localized astrin (SPAG5) binding protein)
- CHMP5 (charged multivesicular body protein 5)
- CENPI (centromere protein I)
- SKA1 (spindle and kinetochore associated complex subunit 1)
- SPDL1 (spindle apparatus coiled-coil protein 1)
- MIS12 (MIS12 kinetochore complex component)
- CFDP1 (craniofacial development protein 1)
- SPC25 (SPC25 component of NDC80 kinetochore complex)
- MTBP (MDM2 binding protein)
- SPOUT1 (SPOUT domain containing methyltransferase 1)
- BGLAP (bone gamma-carboxyglutamate protein)
- PLK5 (polo like kinase 5 (inactive))
- CHMP4A (charged multivesicular body protein 4A)
- CENPL (centromere protein L)
- BUB3 (BUB3 mitotic checkpoint protein)
- DYNC1LI2 (dynein cytoplasmic 1 light intermediate chain 2)
- FBXO28 (F-box protein 28)
- XPO1 (exportin 1)
- DCTN1 (dynactin subunit 1)
- NUP85 (nucleoporin 85)
- SEC13 (SEC13 homolog, nuclear pore and COPII coat complex component)
- BOD1 (biorientation of chromosomes in cell division 1)
- CDC20 (cell division cycle 20)
- KNL1 (kinetochore scaffold 1)
- CLASP2 (cytoplasmic linker associated protein 2)
- CENPK (centromere protein K)
- CHAMP1 (chromosome alignment maintaining phosphoprotein 1)
- ZW10 (zw10 kinetochore protein)
- SPC24 (SPC24 component of NDC80 kinetochore complex)
- ZNF207 (zinc finger protein 207)
- ZNF276 (zinc finger protein 276)
- NUP37 (nucleoporin 37)
- A0A5F8A6J7
- NEK2 (NIMA related kinase 2)
- ERCC6L (ERCC excision repair 6 like, spindle assembly checkpoint helicase)
- CHMP4C (charged multivesicular body protein 4C)
- SUGT1 (SGT1 homolog, MIS12 kinetochore complex assembly cochaperone)
- WAPL (WAPL cohesin release factor)
- H3Y1 (H3.Y histone 1)
- NUP43 (nucleoporin 43)
- BUB1 (BUB1 mitotic checkpoint serine/threonine kinase)
- RANGAP1 (Ran GTPase activating protein 1)
- DYNC1LI1 (dynein cytoplasmic 1 light intermediate chain 1)
- HSF1 (heat shock transcription factor 1)
- CCNB1 (cyclin B1)
- NDC80 (NDC80 kinetochore complex component)
- LRWD1 (leucine rich repeats and WD repeat domain containing 1)
- CENPN (centromere protein N)
- ZWINT (ZW10 interacting kinetochore protein)
- PPP1R12A (protein phosphatase 1 regulatory subunit 12A)
- DCTN5 (dynactin subunit 5)
- CHMP3 (charged multivesicular body protein 3)
- DCTN6 (dynactin subunit 6)
- ORC2 (origin recognition complex subunit 2)
- LOC693699 (nudC domain-containing protein 2)
- KAT2B (lysine acetyltransferase 2B)
- TP53BP1 (tumor protein p53 binding protein 1)
- H9H3J4
- PSEN1 (presenilin 1)
- DYNLL1 (dynein light chain LC8-type 1)
- ZWILCH (zwilch kinetochore protein)

GO term: condensed chromosome, centromeric region
The region of a condensed chromosome that includes the centromere and associated proteins, including the kinetochore. In monocentric chromosomes, this region corresponds to a single area of the chromosome, whereas in holocentric chromosomes, it is evenly distributed along the chromosome.
Identifier: GO:0000779
Synonyms: condensed chromosome, centric region
Parent terms: is a chromosome, centromeric region; part of condensed chromosome
Child terms with annotated genes: kinetochore (154)
